Transcription factor: ZBTB44 (zinc finger and BTB domain containing 44)
Species: Homo sapiens
Database: ChEA3 tissue library, ovary
Content: genes co-expressed with the factor in samples of this tissue

Co-expressed genes (300):
ZNF322, ZNF148, DDX6, PLCG2, KLHL24, ZBTB41, ZNF800, PATJ, PPP4R2, PCMTD1, HIPK3, KANSL1L, ZNF680, ZNF518A, ALG10B, MFN1, AHR, GLRX5, SP3, NRSN1, FEM1B, TBL1XR1, GOLM2, ZNF770, DPY19L4,
FAM8A1, PCNP, STAG2, HBP1, CREB1, RICTOR, MOB1A, OXR1, ZNF681, ZNF33A, SERP1, MAGT1, ZNF451, WASL, PRKCI, ZNF626, ZBTB10, AFTPH, TIA1, PPEF2, PCMTD2, ZNF644, MAN1A2, ATM, ZYG11B,
TMEM106B, ZNF623, PHC3, REST, CREBRF, SPAST, OMA1, CMTM6, TMEM165, SACK1A, ZMYM4, APPL1, NCKAP1, XPO1, PPM1A, RBBP4, DENND1B, ZMYM2, EIF4E3, DCUN1D1, ATL2, CUL5, SKIL, ARL5A, XIAP,
VPS13C, BIRC6, NDUFB1, RPS8, EXOC4, THADA, MAT2B, ZNF292, ZNF354B, ADD3, COP1, PLLP, KRIT1, FHIP2A, ZNF627, IRF2BP2, PHIP, SLC30A6, SLC35A5, ZNF254, PNRC1, FGD4, TOMM70, LMBR1, PTPN4,
NDUFS1, SMAD2, SESN3, NPAT, MORC3, YIPF4, HNRNPLL, ZNF250, PREPL, SCAI, ENPP4, CTNNB1, AGL, ZNF91, RIF1, PPP4R3B, SCAMP1, BMPR2, ZNF493, MKLN1, FBXL3, ZNF737, MINDY2, ZDHHC20, ZNF107,
VCPIP1, UBR2, SLC5A3, LIN7C, KCTD12, ANKIB1, RIMBP3C, MRPL42, MAP3K1, EIF2AK2, NIPSNAP2, NNT, SH3YL1, RPS7, TMEM260, PIK3C2A, ZNF124, CARF, FBXL4, SENP7, B3GNT2, GABPA, PURB, NAB1, MBOAT1,
SLC35A3, TMEM67, ARPC5, SFT2D2, BMPR1A, SF3B1, OSBPL10, TXNDC16, SLC25A40, LIMS1, ATF7IP, STEAP2, FBXO21, UBE3A, EPM2AIP1, RPS3A, ZNF252P, CEP70, SLC33A1, CD46, ZNF43, RPL10A, CPNE3, AC005086.3, DIPK2A,
USP28, FNIP1, HOOK1, EFCAB14, LPP, DSG2, ATOSA, PIK3CA, PUM2, ZFP62, EPC1, ZNF506, ARHGAP5, UBN2, LMBRD2, THNSL1, ITM2B, FOXN2, ZNF543, H1-2, MED15P7, ADNP, CGGBP1, ARMC10, ESR1,
ZNF24, ZNF260, EDEM3, PLA2G12A, TRUB1, LIFR, PLXDC2, ARHGAP12, MGAT4A, PIAS2, CTDSPL2, IREB2, RPRD1A, DENND11, RIMBP3, LRRC58, RLF, ZFX, FCHO2, GTF2I, C5orf24, RHOQ, RBM27, TP53INP1, ZNF572,
SPG21, TCP11L2, CAPN7, DNAJC10, MAL2, ZMYM1, RP11-255H23.2, DTX3L, FRMD4B, PPP2R5A, GMCL1, KATNBL1, ZNF664, PEX1, TNFSF10, TMEM87B, CAND1, LMAN1, SELENOP, FZD3, ZBTB33, AC093826.1, RLIM, ZNF808, BKGD,
MTND5P26, DENND4C, DMXL1, ZNF146, LGR4, SLC25A36, SPG11, INO80D, IFNGR2, ZNF708, POLR2M, ZNRF2, FRS2, SUCO, SLC30A9, RPS11, MARCHF1, MAP9, ZNF709, B3GALNT1, TRAPPC8, NR1D2, PUS7L, CEPT1, CFAP97,
MXI1, ATP6V1A, AP001052.1, LRBA, CAPZA2, PDS5A, RPL39, PARP14, SYAP1, PPP1CB, TRMT1L, RSBN1L, EFR3A, PBRM1, ZBTB1, H1-3, USP53, TC2N, WDR48, RBM12B, FPGT, ZC3H11A, RO60, NHLRC2, SCYL2
